Organism: Danio rerio
Source: Gene Ontology annotations
Aspect: molecular function
Evidence codes: IBA biological aspect of ancestor

Genes annotated directly: enables, IBA (7):
- cavin2a (caveolae associated protein 2a)
- cavin2b (caveolae associated protein 2b)
- nell2a (neural EGFL like 2a)
- nell2b (neural EGFL like 2b)
- rack1
- ywhag1 (3-monooxygenase/tryptophan 5-monooxygenase activation protein, gamma polypeptide 1)
- ywhag2 (3-monooxygenase/tryptophan 5-monooxygenase activation protein, gamma polypeptide 2)

GO term: protein kinase C binding
Binding to protein kinase C.
Identifier: GO:0005080
Synonyms: PKC alpha binding; PKC binding; PKC delta binding; PKC eta binding
Parent terms: is a protein kinase binding
